DAVUNETIDE
Homo sapiens, Probes & Drugs

Targets (15):
- TUBA1A (tubulin alpha 1a): stabiliser; drug target
- TUBA1B (tubulin alpha 1b): stabiliser; drug target
- TUBA1C (tubulin alpha 1c): stabiliser; drug target
- TUBA3C (tubulin alpha 3c): stabiliser; drug target
- TUBA3E (tubulin alpha 3e): stabiliser; drug target
- TUBA4A (tubulin alpha 4a): stabiliser; drug target
- TUBB (tubulin beta class I): stabiliser; drug target
- TUBB1 (tubulin beta 1 class VI): stabiliser; drug target
- TUBB2A (tubulin beta 2A class IIa): stabiliser; drug target
- TUBB2B (tubulin beta 2B class IIb): stabiliser; drug target
- TUBB3 (tubulin beta 3 class III): stabiliser; drug target
- TUBB4A (tubulin beta 4A class IVa): stabiliser; drug target
- TUBB4B (tubulin beta 4B class IVb): stabiliser; drug target
- TUBB6 (tubulin beta 6 class V): stabiliser; drug target
- TUBB8 (tubulin beta 8 class VIII): stabiliser; drug target
